Leukemia_Wilson06_50genes_DifferentialClusterC2
Homo sapiens, GeneSigDB

Table S3.3. Genes with differential expression patterns between the VxInsight cluster C and the rest of the cases

Tissue: Leukemia
Study organism: Human
Platform: affy_HG-U95Av2
Source paper: PMID 16597596, TableS3-31

Genes (43):
- SECISBP2L (SECIS binding protein 2 like)
- PLOD2 (procollagen-lysine,2-oxoglutarate 5-dioxygenase 2)
- ANXA5 (annexin A5)
- CYRIA (CYFIP related Rac1 interactor A)
- CD86 (CD86 molecule)
- BRD1 (bromodomain containing 1)
- KDM3A (lysine demethylase 3A)
- CD1D (CD1d molecule)
- HLA-F (major histocompatibility complex, class I, F)
- IFI30 (IFI30 lysosomal thiol reductase)
- TAB2 (TGF-beta activated kinase 1 (MAP3K7) binding protein 2)
- PRCP (prolylcarboxypeptidase)
- FGL2 (fibrinogen like 2)
- EVI2B (ecotropic viral integration site 2B)
- FCGR2A (Fc gamma receptor IIa)
- IL10RA (interleukin 10 receptor subunit alpha)
- SH2B3 (SH2B adaptor protein 3)
- RALA (RAS like proto-oncogene A)
- TMED10 (transmembrane p24 trafficking protein 10)
- CD247 (CD247 molecule)
- UBE2D1 (ubiquitin conjugating enzyme E2 D1)
- PPP1R16B (protein phosphatase 1 regulatory subunit 16B)
- KDM5B (lysine demethylase 5B)
- VEZF1 (vascular endothelial zinc finger 1)
- SEC61B (SEC61 translocon subunit beta)
- CYBB (cytochrome b-245 beta chain)
- E2F3 (E2F transcription factor 3)
- LILRA4 (leukocyte immunoglobulin like receptor A4)
- MIR22HG (MIR22 host gene)
- HERPUD1 (homocysteine inducible ER protein with ubiquitin like domain 1)
- HLA-DMB (major histocompatibility complex, class II, DM beta)
- RYBP (RING1 and YY1 binding protein)
- TRIM58 (tripartite motif containing 58)
- IFNGR1 (interferon gamma receptor 1)
- DHRS3 (dehydrogenase/reductase 3)
- TNFRSF1B (TNF receptor superfamily member 1B)
- DYNLL1 (dynein light chain LC8-type 1)
- VCAN (versican)
- THEMIS2 (thymocyte selection associated family member 2)
- HLA-DRB3 (major histocompatibility complex, class II, DR beta 3)
- HLA-DPB1 (major histocompatibility complex, class II, DP beta 1)
- TMED5 (transmembrane p24 trafficking protein 5)
- ELF4 (E74 like ETS transcription factor 4)
